Phenotype: adult antennal lobe glomerulus
Species: Drosophila melanogaster
Database: FlyBase phenotype annotations (phenotypic class, or the anatomical structure affected)
Description: Glomerulus of the adult antennal lobe, defined by the output terminals of specific sets of sensory neurons (Bates et al., 2020).
Identifier: FBbt:00067500
Parent terms: is a antennal lobe glomerulus; part of adult antennal lobe
Child terms with annotated genes: antennal lobe glomerulus DA4 (2); antennal lobe glomerulus VA1 (11); antennal lobe glomerulus VA7 (2); antennal lobe glomerulus VM5 (1); antennal lobe glomerulus V (3); antennal lobe glomerulus DL2 (2); antennal lobe glomerulus VM7 (6); antennal lobe glomerulus DP1 (2); adult olfactory antennal lobe glomerulus (27); adult thermosensory antennal lobe glomerulus (3); adult hygrosensory antennal lobe glomerulus (2)

Genes whose perturbation gives this phenotype (1):
- kug (kugelei): kug<N103-2> (P-stage) PMID:39055932; kug<N103-2> PMID:39055932; kug<ΔICD.3xGFP> PMID:39055932

Further genes annotated to more specific terms (29):
- Drl-2 (Derailed 2)
- Chi (Chip)
- robo2 (roundabout 2)
- acj6 (abnormal chemosensory jump 6)
- Ir76b (Ionotropic receptor 76b)
- Dscam1 (Down syndrome cell adhesion molecule 1)
- mam (mastermind)
- fru (fruitless)
- ct (cut)
- vvl (ventral veins lacking)
- velo (veloren)
- drpr (draper)
- gig (gigas)
- CadN (Cadherin-N)
- Bacc (Bacchus)
- nub (nubbin)
- TkR99D (Tachykinin-like receptor at 99D)
- dati (datilografo)
- robo3 (roundabout 3)
- tup (tailup)
- GluClalpha (Glutamate-gated chloride channel subunit alpha)
- msi (musashi)
- lwr (lesswright)
- Ir64a (Ionotropic receptor 64a)
- Atg1 (Autophagy-related 1)
- Sumo (Small ubiquitin like modifier)
- drl (derailed)
- lz (lozenge)
- dock (dreadlocks)
